# Defensins

Organism: Homo sapiens
Source: miEAA, miRPathDB Reactome mature

microRNAs (1):
- hsa-miR-335-5p
